Organism: Drosophila melanogaster
Source: FlyEnrichr library WikiPathways 2018
Set type: genes taking part in a curated pathway

Genes (18):
- Acadvl (Acyl-CoA dehydrogenase very long chain)
- AcCoAS (Acetyl Coenzyme A synthase)
- Acsl (Acyl-CoA synthetase long-chain)
- bmm (brummer)
- CG31871 (uncharacterized protein)
- CG3961 (uncharacterized protein)
- colt (congested-like trachea)
- CPT2 (Carnitine palmitoyltransferase 2)
- CRAT (Carnitine O-Acetyl-Transferase)
- Echs1 (Enoyl-CoA hydratase, short chain 1)
- Gk1 (Glycerol kinase 1)
- Gk2 (Glycerol kinase 2)
- Gpo1 (Glycerophosphate oxidase 1)
- Hsl (Hormone-sensitive lipase)
- Mtpalpha (Mitochondrial trifunctional protein alpha subunit)
- Mtpbeta (Mitochondrial trifunctional protein beta subunit)
- Tpi (Triose phosphate isomerase)
- whd (withered)

Gene set: Fatty Acid Beta Oxidation 1 WP39
